Organism: Caenorhabditis elegans
Source: WormEnrichr library Phenotypes WormBase 2018
Set type: genes associated with a phenotype

Genes (67):
- 21ur-11728 (ncRNA)
- acc-4 (Acetylcholine-gated ion channel acc-4;Ligand-Gated ion Channel)
- acd-5 (DEgenerin Like)
- asic-1 (Degenerin-like protein asic-1)
- dop-2 (Dopamine receptor 2)
- egg-5 (Inactive protein-tyrosine phosphatase egg-5)
- egl-10 (Regulator of G-protein signaling egl-10)
- egl-11
- egl-12
- egl-15 (Myoblast growth factor receptor egl-15;receptor protein-tyrosine kinase)
- egl-24
- egl-27 (Egg-laying defective protein 27;GATA-type domain-containing protein)
- egl-31
- egl-32
- egl-33
- egl-4 (cGMP-dependent protein kinase;cGMP-dependent protein kinase egl-4)
- egl-46 (Transcription factor egl-46)
- egl-47 (putative G-protein coupled receptor egl-47)
- egl-49
- egl-5 (Homeobox protein egl-5)
- egl-50
- egl-6 (G-protein coupled receptors family 1 profile domain-containing protein)
- egl-7
- egl-8 (1-phosphatidylinositol 4,5-bisphosphate phosphodiesterase;1-phosphatidylinositol 4,5-bisphosphate phosphodiesterase beta egl-8;Phosphoinositide phospholipase C)
- F54E4.4 (ShKT domain-containing protein)
- flp-12 (FMRF-Like Peptide)
- flp-13 (SPSAVPLIRF-amide)
- flp-33 (FMRF-Like Peptide)
- flr-1 (amiloride-sensitive sodium channel family protein)
- gpa-6 (Guanine nucleotide-binding protein alpha-6 subunit)
- hcf-1 (Host cell factor homolog hcf-1)
- ins-2 (putative insulin-like peptide beta-type 2)
- ins-25 (INSulin related)
- ins-28 (INSulin related)
- ins-3 (putative insulin-like peptide beta-type 3)
- ins-4 (putative insulin-like peptide beta-type 1)
- mec-10 (Degenerin mec-10)
- mod-5 (Transporter)
- nca-2 (Ion transport domain-containing protein)
- npr-10 (G-protein coupled receptors family 1 profile domain-containing protein)
- npr-12 (G-protein coupled receptors family 1 profile domain-containing protein)
- npr-9 (Galanin-like G-protein coupled receptor npr-9)
- ocr-4 (Ion transport domain-containing protein)
- snf-5 (Sodium-dependent transporter snf-5)
- sng-1 (Synaptogyrin homolog 1)
- T14B1.1 (DUF4116 domain-containing protein)
- tbh-1 (Tyramine beta-hydroxylase)
- trpa-1 (Ion transport domain-containing protein;Transient receptor potential cation channel subfamily A member 1 homolog)
- tyra-2 (Tyramine receptor tyra-2)
- unc-108 (Ras-related protein Rab-2)
- unc-115 (Actin-binding lim zn-finger protein limatin involved in axon guidance)
- unc-16 (JNK-interacting protein)
- unc-30 (Homeobox domain-containing protein;Homeobox protein unc-30)
- unc-34 (VASP tetramerization domain-containing protein;VASP_tetra domain-containing protein;WH1 domain-containing protein)
- unc-37 (Transcription factor unc-37)
- unc-40 (Netrin receptor unc-40)
- unc-68 (Ryanodine receptor)
- unc-69 (Short coiled-coil protein;Short coiled-coil protein homolog)
- unc-75 (RRM domain-containing protein)
- unc-79 (Uncoordinated protein 79)
- unc-8 (Degenerin unc-8)
- unc-80 (Protein unc-80)
- unc-86 (Transcription factor unc-86)
- unc-89 (Muscle M-line assembly protein unc-89)
- unc-9 (Innexin;Innexin unc-9)
- unc-98 (Zinc finger protein unc-98)
- vab-7 (Homeobox protein vab-7)

Gene set: Pausing increased WBPhenotype:0002310
